beta-mannosidase activity
Gallus gallus, Gene Ontology annotations

Catalysis of the hydrolysis of terminal, non-reducing beta-D-mannose residues in beta-D-mannosides.

Identifier: GO:0004567
Parent terms: is a mannosidase activity
Aspect: molecular function
Evidence codes: IBA biological aspect of ancestor; IEA electronic annotation

Genes annotated directly (1):
- MANBA (mannosidase beta): enables, IEA; IBA
